abnormal eccrine sweat gland morphology
Mus musculus, Mouse Genome Informatics, Mammalian Phenotype annotations of single-gene genotypes

any structural anomaly of the coiled tubular glands situated on the digits and footpads of the paws of rodents, and both in the histologically thick skin of the palmar and plantar surfaces and in the thin skin that covers most of the rest of the body in humans; in mice these are the only sweat glands present

Identifier: MP:0000675
Parent terms: is a abnormal autopod morphology; is a abnormal sweat gland morphology; is a abnormal merocrine gland morphology
Child terms with annotated genes: abnormal eccrine gland number (4)

Genes whose perturbation gives this phenotype (1):
- En1 (engrailed 1): En1<tm1Alj>/En1<tm1Alj> PMID:8684466; En1<tm5(en)Alj>/En1<tm5(en)Alj> PMID:8684466

Further genes annotated to more specific terms (4):
Traf6, Eda, Edar, Lmna
